Disease: intellectual developmental disorder, autosomal dominant 48
Species: Homo sapiens
Database: GenCC gene-disease validity submissions
Identifier: MONDO:0030913

Genes (1):
- RAC1 (Rac family small GTPase 1): strong (autosomal dominant, Ambry Genetics); strong (autosomal dominant, Illumina) PMID:19007770 PMID:28886345; supportive (autosomal dominant, Orphanet) PMID:28886345; strong (autosomal dominant, G2P) PMID:28886345 PMID:35139179; 1 more
